Organism: Homo sapiens
Source: Enrichr library GeDiPNet 2023
Set type: genes associated with a disease
Resource: http://gedipnet.bicnirrh.res.in/

Genes (21):
- CIZ1 (CDKN1A interacting zinc finger protein 1)
- GRIN2A (glutamate ionotropic receptor NMDA type subunit 2A)
- DNM1 (dynamin 1)
- BCL11A (BCL11 transcription factor A)
- SCN1A-AS1 (SCN1A and SCN9A antisense RNA 1)
- ERF (ETS2 repressor factor)
- CNTNAP2 (contactin associated protein 2)
- SETBP1 (SET binding protein 1)
- NRXN1 (neurexin 1)
- DPYD (dihydropyrimidine dehydrogenase)
- PPP2R5D (protein phosphatase 2 regulatory subunit B'delta)
- FOXP2 (forkhead box P2)
- XRCC4 (X-ray repair cross complementing 4)
- SLC2A1 (solute carrier family 2 member 1)
- PTEN (phosphatase and tensin homolog)
- KCNA2 (potassium voltage-gated channel subfamily A member 2)
- TPP1 (tripeptidyl peptidase 1)
- SHANK3 (SH3 and multiple ankyrin repeat domains 3)
- EMC1-AS1 (EMC1 antisense RNA 1)
- SCN1A (sodium voltage-gated channel alpha subunit 1)
- EMC1 (ER membrane protein complex subunit 1)

Set: Speech Delay
